Disease: cystic echinococcosis
Species: Rattus norvegicus
Database: Alliance of Genome Resources disease annotations
Description: An echinococcosis that is caused by the larvae of Echinococcus granulosus. Hepatic involvement can result in abdominal pain, a mass in the hepatic area, and biliary duct obstruction. Pulmonary involvement can produce chest pain, cough, and hemoptysis. Rupture of the cysts produce fever, urticaria, eosinophilia, and anaphylactic shock, as well as cyst dissemination. Brain, bone, heart can also be infected.
Identifier: DOID:1495
Synonyms: echinococcus granulosus; echinococcus granulosus infection; echinococcus granulosus infection of lung; echinococcus granulosus infection of thyroid; echinococcus granulosus infectious disease; echinococcus granulosus infectious disease of liver
Parent terms: is a bone disease; is a heart disease; is a echinococcosis; is a liver disease; is a lung disease; is a brain disease
Evidence codes: IEA electronic annotation

Associated genes (7):
- Il4 (interleukin 4): marker via orthology, IEA based on IL4 (Hsa)
- RT1-B (RT1 class II, locus B): implicated via orthology, IEA based on HLA-DQB1 (Hsa)
- RT1-Bb (RT1 class II, locus Bb): implicated via orthology, IEA based on HLA-DQB1 (Hsa)
- RT1-Db1 (RT1 class II, locus Db1): implicated via orthology, IEA based on HLA-DRB1 (Hsa)
- RT1-Db2 (RT1 class II, locus Db2): implicated via orthology, IEA based on HLA-DRB1 (Hsa)
- Tlr2 (toll-like receptor 2): marker via orthology, IEA based on TLR2 (Hsa) | implicated via orthology, IEA based on TLR2 (Hsa)
- Tlr4 (toll-like receptor 4): marker via orthology, IEA based on TLR4 (Hsa)
